# SOX14 (SRY-box transcription factor 14)

Organism: Homo sapiens
Source: ChEA3 tissue library, retina
Content: genes co-expressed with the factor in samples of this tissue

Co-expressed genes (300):
FABP7, IGLV1-62, ASCL1, CYP4F25P, HEYL, CLK4, OTX2, OLFML2B, RIMBP2, MAB21L1, RP11-143N13.3, AIF1L, RP11-513O17.1, COMMD3, RSPO2, MYB, KIT, CLK1, MOB3B, PRYP6, CST9LP2, RP11-21I4.4, NSG2, SRSF5, ZNF300,
EML4, UNCX, RPS3A, LRRTM2, NEUROD4, GATB, GLI3, RP1-20N2.7, ZNF3, RP11-568A7.1, CTB-52I2.3, UHRF2, L1TD1, MSL2, LGALS9DP, SF3B1, RBM5, ZNF248, MTERF2, STON1, VDAC2P4, TRIM67, WDR19, FBXW7, GPHRB,
CTD-2057J6.2, RPL12P47, SYT6, DENND11, DCTN4, BTG1, ART3, CCDC60, PRP4K, C2CD5, ZFP62, NES, FAM184B, CXXC4, MPPED2, AGAP4, HNRNPA2B1, MRPL9P1, PLPPR1, NCAM1, SOX2, TTC14, RPL12P30, LGI4, NEUROG2,
PNISR, TFAP2B, EPC1, SORCS1, NR2E1, SLC25A27, CXCL13, ZNF438, RBM6, PTPRZ1, PSPC1P2, TRMT13, TMEM218, RBM4B, NXF1, RPL7, YTHDC1, CIB4, MTERF4, RSRC2, RP11-798K23.5, RP11-735A19.3, ZNF140, KDR, ADAM1A,
MAEL, B3GLCT, EPC2, MAGI1, ZFP36L2, AP002530.2, ZSCAN26, ZNF202, DCAF8, ZNF488, OR9K1P, METTL3, CRIP3, HNRNPK, CNOT2, ADHFE1, MARCHF8, MLLT10, LRRN3, TIA1, CPNE4, ILDR2, SLC6A17, CCNG2, CCDC14,
HEY2, ARHGEF19, LCE2B, FUBP1, HNRNPH1, LUC7L3, TFAP2E, PROKR1, ZBED5, SOX4, CREBZF, DDX17, SMIM20, ZNF885P, C11orf87, IQCB1, DMTF1, RP11-195B21.3, SRRM4, SRSF7, CCDC174, RASGEF1B, MEX3A, C9orf72, CADM3,
TFAP2A, TARDBP, SRSF3, POGZ, SNRPGP10, LGR4, ZBTB18, RP11-155G15.3, CELF2, PRRT4, ARGLU1, SYTL4, DNALI1, ING3, CMTR1, ZNF22, CRABP2, PLP1, ZNF704, TKTL2, RP4-665N4.4, RP5-961K14.1, EZH2, U2SURP, NPIPP1,
XXBAC-B33L19.10, PRDM1, GPM6A, RPL22, RSL24D1P1, GRIP1, ANAPC4, MMD2, CCDC34, HECTD2, MTMR10, WDR48, AC073464.7, CLK2, ZC3H11A, ZNF662, PRTFDC1, SLC6A3, MED13L, ZNF767P, WDCP, DAPK1, PTMA, TOX3, HMGB1,
RBM8A, DHX9, CR848007.2, IP6K2, KMT5B, BNIP3P9, PPWD1, BCHE, SECISBP2, EFCAB7, BHLHE22, ZNF318, SUPT20H, PCGF3, THEM5, RHBDL3, PROKR2, ZNF84, RP11-480N24.4, TMTC2, HNRNPA1, ANKZF1, SUPT7L, AC009963.3, PNN,
GTF2IP1, EFNB2, GLCCI1, MED23, VPS45, USPL1, GRIN3A, LYSMD1, TRA2A, SCYL3, FNBP4, CNOT6, EPHB2, PLD4, GTF2IRD2B, PPIEL, RBM25, P2RY1, ANKRD20A2P, PHC1, BACH2, KDM3A, MARCKS, ZNF596, ZKSCAN7,
RBPJ, SULT1C4, RASA4, RP11-3B12.4, HNRNPDL, XKRYP1, XKRYP2, CNOT8, C3orf22, PUM2, GAPDHP37, EPM2AIP1, TSC1, RP11-143N13.4, SEPSECS, SREK1, SETDB1, GAS1, UBXN4, VSTM2B, NBPF12, CNTRL, ZBTB40, ANGPTL1, ZBTB26,
DCAF1, ADGRA3, ING4, SRSF11, PAN3, FOXO6, RPL35AP15, ZNF454, P2RY12, TMEM26, KANSL3, NWD2, LSM11, TFDP2, NR2C2, AKAP7, CGGBP1, THUMPD2, IL1RAPL2, NEUROD1, EEPD1, ZNF691, SCN2A, ZSWIM5, PRPF39
